HEY1 (hes related family bHLH transcription factor with YRPW motif 1) (part 2 of 6)
Homo sapiens, GTRD 20.06

Method: at least one ChIP-seq meta-cluster of the factor in the promoter, -1000 to +100 bp from the transcription start site

Bound genes, continued:
LSM4, AL592494.2, UBIAD1, MIR202HG, IFI16, GNPNAT1, ZNF763, ITM2B, TMEM38B, ARPC2, CEACAM21, CNIH3, LINC01671, MTMR2, NUDT13, PDE7B-AS1, N4BP2, RPS19BP1, FHIP1B, XPNPEP3, COPB2, DNAJC3-DT, AC124067.4, ERICH6, INVS,
MRE11, ZNF529, RNF181, ENSG00000258527, ZNF442, TEAD4, NSMCE1, FGD1, ZNF8, ATP5MF-PTCD1, KIF12, MIF, SUPT3H, TPTEP1, ENSG00000263620, AP5S1, TBC1D23, IK, ZNF641, ADAP1, PTPMT1, CCDC8, CRYZL1, KANSL1, ENSG00000267340,
STK38, LINC02259, NOP53, RXRA, GPR85, RSBN1, VPS35L, PCOTH, EPHX1, NCOR1, DYNLT4, ABI1, GAA, LOC100652967, ENSG00000247317, ZNF316, ZNF416, TNFSF13, STEAP1, CEBPA-DT, ENSG00000257135, TTC21B, TADA3, ITGAL, PRDX2,
LOC124900306, AC090844.2, ZNF780B, ZNF521, CYB561D1, IRF2BPL, LINC02356, PDF, CDC42BPB, COL27A1, SNORD105, ZDHHC4, PSMA5, LYPD6, ARFGEF1-DT, RNASEK, RELA, ENSG00000257953, PDCD2L, LOC105372480, HKDC1, LMCD1, ENSG00000224032, MYH10, ZNF343,
ATXN2L, MRPS2, ENSG00000244300, RFX5, TNFRSF10A, ENSG00000255507, ENSG00000279673, AGRN, ITSN1, APLP2, SAXO6, DTX4, ENSG00000186184, EIF2B5, RNF41, COXFA4, MAGI3, ENSG00000275688, CSGALNACT2-DT, HTD2, LIPT1, PPL, DMAC2L, FCRLA, CSTPP1,
ZBTB44, ENSG00000253258, TGFB1, AL357140.2, ZNF516, ITGB3BP, EMG1-1, PITPNC1, AC245052.1, STAG3L5P, ZFPL1, RPS27, PSMA1, ANKRD36C, GRN, TBX3, LITAFD, ABI2, BICD1, ENSG00000254054, RPS15P9, EDC4, AC012615.1, PFKFB1, MAGI2,
TAF5L, PSMG2, GAR1-DT, AP001160.3, PCGF6, ZNF587B, CNPY2, SETDB2, NSMAF, AC007249.1, FRMD3-AS1, TEFM, LINC01276, CYP11A1, ENSG00000254119, AP005202.1, AC007834.1, ABCA1, SEC13, DAB1, RNU1-108P, MCPH1-DT, ZNF69, RPH3AL, ITSN2,
ENSG00000274760, NUP43, CACNB1, ZNF350, RANGRF, ENSG00000223734, ZNF345, RNF32-DT, CES5A, CLUL1, CKAP2L, APEX2, SMAP1, UICLM, WIPI1, AL596247.1, ENSG00000267334, ZNF410, ENTR1, ENSG00000231034, ATP6V1F, TONSL, ENSG00000245910, BCL9, ASAP2,
GALNS, HEPH, CD274, GOLGA1, ENSG00000223653, NIN, EVPL, AKR1C1, CITED2, SNORA13, HEMK2, IFNGR1, ENSG00000279164, ENSG00000234607, ORMDL3, FBH1, PIR, PABIR3, ENSG00000240063, CHRNA1, CPNE2, ENSG00000227864, ENSG00000229291, FAM3C, ENSG00000279579,
ENSG00000279114, ACRBP, H2BC18, ALOX12P2, AC009961.1, HEY2-AS1, MAN1A2, AC011445.2, COA7, PPM1L, ENSG00000250299, PUSL1, AL391069.3, CHD4, MDN1, USP3, SFXN1, SLC25A1, TAT-AS1, UAP1L1, DHRS7, APCDD1, TPP2, CBLL1-AS1, MINPP1,
LGALS8, ATF6B, PAWRP1, CD59, ENSG00000249345, ZNF90, CACUL1, MIR4515, MIR142HG, C2CD2L, NPDC1, IDS, ENSG00000251661, LATS2, KLF3, SIDT1, ENSG00000256514, ANXA9, PYGL, NAIF1, BTBD19, DUSP16, CYP3A43, TLE5, LIPT2,
ENSG00000258038, AL445645.1, BTBD2, ENSG00000271361, PICALM, ZBTB11, AL049796.1, DYNC1H1, PASD1, LBHD1, MTG2, TICRR, STARD6, ENSG00000280152, ENSG00000280331, E2F1, TSNAX-DT, LMTK1, SMARCA4, HDDC3, LMNA, RPS27P30, ALB, ZNF101, NCKIPSD,
GLS2, C5orf24, RSPH1, MEX3A, PTPN3, NDUFA5, LOC124903629, PRSS27, SEPTIN7-DT, BCL2L13, AC016831.1, AL161668.4, C8orf82, PSORS1C1, HSD17B3-AS1, ENSG00000232727, ADM2, HPRT1, ID1, SELENON, ENSG00000262810, NEMP2, AHCYL2, ZYG11A, WSB2,
CDCP2, DAB2IP, ACY3, ANXA4, CHIC1, SEMA3G, CD2AP, ZBTB18, A2M-AS1, ENSG00000283403, FARSB, AC025257.1, CPED1, NTRK1, SERPINB8, ENSG00000265818, NDC80, TMEM222, PRPSAP2, SOX12, SDAD1P1, RNF43, GRWD1, PSTPIP2, THAP11,
SLC22A7, MXD1, CYP1A1, AC005291.2, CCDC138, ALDH4A1, SPINK9, ZNF35, LAPTM4B, DHX38, STUB1, ENSG00000242244, ZKSCAN3, ENSG00000235042, AC008569.1, TOMM20L, C9orf72, ANKS1A, MIR3190, IARS1, PMF1, ENSG00000270876, GATA6-AS1, UNG, ETFRF1,
MIR3912, COASY, PTPRR, MICU3, PRMT7, DCUN1D5, DOLPP1, STRBP, CYP3A5, ZNF212, ATP6V0D1-DT, FNTB, AL139230.1, AL353803.5, DPF2, ENSG00000187812, PIN1-DT, GNG10, LINC01097, BICRAL, DNAJC17, CLPTM1L, B3GLCT, ENSG00000237298, MIR4727,
FAM3B, AMN, MNX1, USP19, ALG10, PSD, TCTN3, EPIC1, LYPLA1, MEF2C-AS1, SDC3, ZNF446, CDK5RAP3, POC1A, RNF145, RNF128, FBXL9P, CDK12, AC113146.1, ENSG00000265257, ALPK2, DYNLRB1, NDC1, ATF5, PURPL,
IL6R, SPC24, CLASP1, SKIC8, THOC3, SPAG1, SNW1, GFOD1, EARS2, SFMBT1, LRATD1, ENSG00000254854, PHAX, LINC02026, MSH5-SAPCD1, RASIP1, GTF3C6, LUCAT1, CAPN1-AS1, TJP2, BLOC1S2, AL157904.1, NID1, SNRK, SRPK1,
LFNG, ENSG00000272692, RPAP2, ENSG00000250061, PGAM5, LOC100420066, LOC100996660, AC026803.2, AC119427.1, CELF2, ENSG00000259080, THUMPD3, ENSG00000279069, DYRK3, GLIS2, AL139384.2, ADAR, ENSG00000236957, IFT74-AS1, CNOT2, LNC-LBCS, TBC1D8, HECTD2, MGAT4A, ODAM,
DDX11-AS1, ASH2L, MAPKAPK5, AL592148.3, ENSG00000280426, CD81-AS1, NOXO1, GRIPAP1, ENSG00000196605, MIR22HG, SPTLC1, TSEN54, ABCC2, ZDHHC7, ENSG00000248161, COL4A5, LINC01426, LOC124904072, SNORA57, CREB3L3, FOXL2, ENSG00000244573, SULT1A2, LINC01278, SMG1,
ZCCHC2, OTX1, NAGA, HMBS, ZNF681, STX5, BEX1, PDSS2, LNPK, STARD13, ZNF385C, DMTF1-AS1, MIR1302-3, MBTD1, SNHG29, RNASEH2A, SHTN1, DET1, PPP1R14B-AS1, R3HCC1L, SEMA4F, CC2D2A, EIF2S3, NKAP, CTSZ,
ZNF845, ANKS4B, CDON, DNPH1, ELMOD3, COMMD9, FZR1, CASP7, ENSG00000275646, ENSG00000254973, FIRRM, KCNMB3, IKBKB-DT, CIAO2B, SCAMP4, SNX31, GORAB-AS1, LINGO1, PDE3B, AC005586.2, NCR3LG1, MRPL27, C9, PLD1, MYORG,
AC104123.1, ENSG00000279713, OCRL, PLEKHM3, LZTS2, AC009118.2, ENPP2, AIDA, SUPT20H, MMD, LINC02028, MIR3161, HMGCS1, FLYWCH1, FADS1, ZFP36L1, AC006974.2, GOT2, DAGLB, RGMB-AS1, IRS1, GCNT1, RB1CC1, ENSG00000225446, SH2D6,
MAD2L1, HPGD, ENSG00000268790, GTF2A1-AS1, SPTBN4, HIPK3, GTF3C1, FASTKD2, AL359711.2, C2orf68, MIR193A, MGC16275, CHN2, CMTR1, SOCS4, ENSG00000215464, ACTR6, ALLC, ZNF718, ENSG00000204709, SRFBP1, Z82244.2, RRP9, AKR1E2, CREB3,
RFT1, AKAP5, ENSG00000213904, APC, UFM1, AGXT, CHI3L2, ERCC3, CHTOP, AC084082.1, CCDC178, SNORA21, IMPACT, ENSG00000188280, ARL4A, TMA7, CNOT6, AL449266.1, ACOX2, GMFG, C5orf15, MIR3661, RPL9, LINC02709, GTSF1,
TOB1, RNF151, COG3, PRDM10, TRIP11, ANKRD17-DT, KDM4B, SPRED1, GUK1, AC133550.2, FAM86GP, HMGA1, FAM162A, AHCY, SYT12, ZNF785, RNU6-781P, SGF29, YAF2, E2F3, BEST1, ENSG00000260729, GALK1, FIRRE, ISCA1,
ARHGAP42-AS1, MOCOS, FOCAD-AS1, UCHL3, HBG2, LOC107984948, EFTUD2, LTK, ZNF236-DT, RPRD2, PLLP, SLC12A9, MFNG, CDS2, RPL23AP79, ENSG00000283299, HNF1A, LBR, CIAPIN1, LMNB1, SFXN2, ENSG00000232065, WDR75, ITGB5, PLPP3,
JMJD7-PLA2G4B, NDUFS8, ATP2A3, ENSG00000279227, DCDC1, SEC23A, ENSG00000177337, VAT1, ENSG00000227236, SERPINE2, XPNPEP2, TCAP, IFNAR2, GNB1L, AC012358.3, GRINA, YAE1, CCDC28A, ENPP1, LINC02243, CHMP2A, ENSG00000267385, LOC124900291, C19orf81, MORC3,
KRI1, GSPT2, ENSG00000266604, AC018653.3, SLC35D1, MBTPS2, VMA21, PSMB3, RNF186, KLF10, CPSF6, ENSG00000272523, SLCO4A1-AS1, KIF18B, ATF6, PTRH1, GREB1, AL117335.1, ORMDL1, ENSG00000197912, AL109976.1, AC090115.1, STX6, ENSG00000257327, LINC01234,
FAM47E-STBD1, RPL26L1-AS1, HGS, MAP4K2, ENSG00000262304, ENSG00000254678, AGT, CCDC97, RMP24, AL137009.1, TLDC2, ITIH1, TTTY15, APLN, MIS12, AC010336.3, STX18, SNHG8, SNORD3D, ZBTB3, PEX7, RN7SL521P, ENSG00000275395, AC004771.4, TCIM,
DUSP4, MICA, DNA2, PTTG1IP, IDH3G, EEF1AKMT2, TLNRD1, SMOC1, AKAP17A, MBD4, RNF182, SAMD9, PPAN, BAAT, UBA7, STXBP6, LUC7L3, GGCT, ENSG00000256950, ENSG00000253917, PDCD11, GGT1, ZNF833P, CPT2, DHX57,
CXCL8, HTR7P1, SPINK4, PPP2R3C, ENSG00000230438, NUDT7, TMEM255A, PTGES2-DT, HSF1, SHC1, SUPT16H, RIMOC1, MIR194-2HG, PACS1, DCP2, GTPBP6, IQUB, ENSG00000203709, TMED5, ENSG00000234690, AC008655.2, U8, TXNDC2, RNU2-70P, MED27,
IGF1R, PPTC7, YTHDF2, SLC41A2, SMG1P5, ENSG00000201628, MRTFB, APOC1P1, LOC100419928, ZNF664, RRAS, ATXN7L3B, ARL1, ZNF100, CYP2S1, LOC100507250, ABHD12, MIIP, KANK4, EPHA1, H2BC7, TERF2, SNX15, INF2, CRYGC,
NR2C2, UBE3B, ZNF579, ABCG2, MAGEE1, ENSG00000271284, H2AC8, POP4, PGC, FAM114A1, TIGD7, LRRFIP1, GAPVD1, IKBKB, SYNM, OSBPL3, CREBRF, C1RL, ENSG00000231304, WDR41, SPNS1, SPOP, ASGR1, ENSG00000255139, FAM228A,
KITLG, RSPRY1, ENSG00000273015, MSH3, PRPF6, CBX4, VDAC1, ENSG00000225055, H2AC16, SLC39A10, HNRNPL, POLB, POLR2M, LOC124902108, EXTL1, HACL2, PTPRS, DUSP2, ZNF619, LACTBL1, DEPDC1-AS1, POLK, HNRNPC, AL596094.1, EIF4E2,
SNAI1, TAP2, AC003102.1, DCXR-DT, LINC02860, ZNF519, DZIP3, ENSG00000249650, PARGP1, AC113189.1, SLC9A3-OT1, DCPH1, ZNF581, RAB26, ENSG00000254027, ERCC8, HS1BP3-IT1, XRCC1, CCAR2, RAB11FIP5, ABR, ZEB2, SLTM, STAT6, MTERF1,
DUSP8, PHF7, C3, MTFP1, UBR2, AKR1B10, WNK1, PLSCR4, AL109811.4, IFITM1, ZNHIT1, CEBPB-AS1, EIF2AK2, KIAA1671, NOL8, TRIM4, TMEM164, RAB11FIP4, ENSG00000279824, SFXN4, HBD, COP1, RNU1-2, ATP11C, GPR146,
AC008434.1, ATP2B4, POFUT1, ZNF235, GRB2, ATP5F1B, SLC2A1-DT, DNAJC28, EFNA3, SRCIN1, AFG1L, GTPBP1, CBX8, ZNF511, MIEN1, B4GALT1-AS1, KIAA0040, NBR2, TMEM52, COQ4, AP003717.1, AL360268.1, AC027801.1, ENSG00000283108, DZIP1,
TYW1B, CEP76, ANKS6, ANKRD49, COX6B1P6, GDAP2, LPCAT3, AC011495.3, ZNF420, ZNF334, VMP1, RINT1, SP6, SFXN3, ENSG00000217862, FAM216A, HSPB1, CD151, ARMH3, AP000894.4, MSRB2, TAFAZZIN, BUD31, ENSG00000254635, COMMD2,
SLC25A3, SFXN5, PRANCR, UEVLD, SLC30A7, CCDC191, DHFR, ENSG00000228175, ZC3H18, LOC105369728, MAMDC2, ENY2, LIPC, TAX1BP1, DNAL4, PARPBP, MRPL58, CPB2-AS1, SNHG21, TRPC4AP, ZNF710, POLR2L, MCRS1, NEURL1B, TMEM126A,
STOML2, ENSG00000164616, SMG6, ENSG00000203761, ENSG00000235701, SYCE2, DVL1, OPTN, HJURP, CERK, HILPDA-AS1, XPOT, ACTL6A, FRZB, ZXDC, MXRA7, EGLN3, TMEM182, ZBTB8A, ZNF286A, CEP20, JUNB, IGFLR1, RNU1-88P, NEGR1,
FUNDC1, OGG1, ABCB4, TCEANC, ZNF730, KLC3, CCL16, KRTAP5-AS1, ENSG00000279959, ABHD16A, ENSG00000215158, AL031848.2, LMNTD2, RRM1, TMEM87B, RPRD1B, LINC01260, CFAP58, MCF2L, PDE2A, UBE2E3, ENSG00000256594, CPLX2, CDK2, FAM86B3P,
ZBED1, WWP2, FAM76B, ENSG00000269755, ENSG00000232987, NUP62, ZBTB21, CARD8-AS1, TSLIG1, ENSG00000215105, PPP2R5B, CDC25C, MAML1, MAGED2, ENSG00000267598, PHF13, CATSPERH, AC010894.3, CCDC88C, MPZL3, TSC1, NPB, COG2, PDXP-DT, NUDT21,
SMURF2, DNAJA2-DT, ROM1, GALNT12, CFAP96, TARS2, DENND6B, ENSG00000248727, CMAHP, EPM2A-DT, REEP5, TMEM161A, MAP1LC3B2, RPS16, TNPO2, ENSG00000254929, NHLRC2, TANK, ACO2, LOC124904522, TIMM13, SURF4, GSTZ1, VMA22, TXN,
CDKN2AIP, ENSG00000205794, INTS8, ATP6AP2, ADIPOR2, H2AC21, PIGO-AS1, ENSG00000258968, GLCCI1, ORC6, PRAP1, LDLRAD4, CNTRL, MYO5C, CNOT10, ABHD1, ZNF337, CCDC61, BAIAP2L1, MS4A13, STX5-DT, MCAT, MAP3K7CL, AL138831.1, MIR219A1,
MGRN1, KCTD15, NHLRC1, LINC00612, WNT3, CGNL1, LINC00654, NFKB1, AC091271.1, VPS11, RPS13, LARGE1, FKBP7, FDFT1, ENSG00000272969, ENSG00000223546, CACNB4, ARSD, CCDC169, PPP4R3B, PKN2, KIAA0232, ENSG00000214975, CCDC121, MRPL38,
CASKIN1, BTG2, SELENOI, SQLE-DT, GLUD1P3, HDAC4, ZER1, PEX13, JRK, ANLN, RAP2C, GSKIP, TOP3B, GPX4, RNU1-77P, ENSG00000188223, SNHG16, TRAPPC3, ENSG00000230530, RBM4B, PITPNA-AS1, ZNF66, OSER1, PBDC1, RAD51AP2,
STRADB, CENPS, KANSL1-AS1, SERPINE1, TMTC3, ENSG00000236751, ALDH2, FGD5-AS1, ORM1, SYNJ1, ZNF233, LRRC37A5P, RASD2, GIN1, RASL11A, ANKRD9, HSPA2-AS1, RPAP1, ENSG00000256100, SF3A3, SIRT4, RAB24, ENSG00000281162, IL23R, ZNF436-AS1,
PRR11, AC132872.2, NUP155, TMED4, CCT6A, PLEKHG2, LOC124902629, MALT1, ENSG00000258568, AC127024.2, POLR3G, CHRNA2, LOC124901405, PWWP3A, RAB4B, AL161421.1, TNFRSF21, GIPC1, ANKRD34A, ENSG00000236216, TMEM14B, COA3, MAP3K3, NOB1, GJD3,
PTHLH, TMCO4, CD99P1, ENSG00000231113, AAR2, TBC1D1, RN7SKP210, AC109322.1, MED29, REEP4, RABGAP1L, ENSG00000204860, HMGN5, LINC01780, PRDX3, AC023906.3, RBM12, SWI5, MAP3K2, ENSG00000259712, DNAAF8, GNA11, SPEF2, LY6S-AS1, SCAND3-AS1,
ENSG00000230899, ARHGAP11A, BMPR2, ZDHHC6, NCAPD3, ILRUN-AS1, RMND5B, ENSG00000279692, PCDH12, ART4, RNU1-70P, KCTD13, FAM161B, APAF1, APIP, COG6, CAMKK2, NPAT, ENSG00000236869, MPV17, MYEF2, SPEG, AP3M1, RARRES2, SPI1,
SLC16A3, DBF4, ENSG00000232063, PEX26, MYADM, CA1, BTRC, TMEM254, AC009831.1, DOT1L, CALML4, CCDC102B, LINC01909, TAB2, KNSTRN, UBE2D4, FICD, VNN1, EFCAB11, ENSG00000270781, ENSG00000225914, YPEL2, SEPTIN9, SNORA16A, IGLVV-66,
TEX14BP, RPS26, LOC105374308, UBE2B, GABRE, ENSG00000254067, MSI2, SKOR1-AS1, AC013726.1, ZNF26, AL354811.1, STIP1, ARHGEF9, ENSG00000264443, Z98752.4, CACTIN, RN7SL3, UBAP1, PSMB7, AL023881.1, COQ8A, RHOT1, ENSG00000215838, ENSG00000249898, AL450992.1,
ENSG00000267604, SPTY2D1, KIF4A, PAFAH1B3, ENSG00000228404, PGAP4, TPM1, ALPK1, SNORD84, ZFYVE26, TFPT, FABP5P3, RWDD3-DT, AC015908.4, FBXO21, SELENOM, SLC16A9, TFB2M, SIK3, EIF3J-DT, ACBD4, MRPL54, GTF3C3, FANK1, ENSG00000254680,
CFLAR, HRK, ENSG00000262587, NDUFC2, SLC25A38, MAD2L1BP, PRDX1, CUEDC1, ENSG00000261130, PARL, SSNA1, MED28, VPS13B, SLC60A2-DT, SAMTOR, ENSG00000174840, PEBP1, ARID5B, DRC8, AC073508.3, PROSER3, KMT2D, RBP5, SUSD1, YEATS4,
TNFRSF12A, LRRC71, SLC46A3, ENSG00000260493, MCRIP2, AP001412.1, STAG1-DT, B3GAT3, CBX7, RANBP1, ASTN1, ENSG00000231643, NARS1, ETNK1, YJU2B, RBAK-RBAKDN, TRIM47, SENP2, PNCK, ENSG00000227175, PDLIM4, IGF2R, COQ7-DT, NES, AC010487.3,
SNORD58B, NANS, ARFGAP1, POLR3GL, BARD1, MT-CO1, RPL7P44, CCDC124, FN1, HELZ2, HEPACAM2, FRG1BP, ENSG00000275693, ENSG00000229703, FASTKD4, BCL2, ENSG00000204055, TXNL4B, LOC101930100, LPXN, ACY1, BAD, ADRA1D, CISD1, IGBP1,
C1GALT1C1, TMEM42, ALKBH8, TIGD1, AMER1, TELO2, ARIH2, EEF2K, AC106874.1, ENSG00000230866, ZSWIM5, TSPAN1, FBLN5, AC009163.7, LINC01625, IL34, ITPKA, AMACR, ENSG00000214439, LRIG3-DT, ESR2, DSTN, RABL2A, SCARNA17, THG1L,
ZNF569, EIF3M, LCMT1-AS1, ECI2-DT, CDR2L, ENSG00000226933, VARS1, PARP8, LRP1B, CWC15, RPN2, ENSG00000220804, TC2N, RHPN1, LYRM1, LOC101928881, TNFAIP1, PRKAA1, ZMPSTE24, MOCS2, AC093732.1, EMC1-AS1, XPO1, SYNPO2, CNN2,
PKD1, MON1B, ZNF500, COL4A6, ENSG00000279584, IPMK, ENSG00000213888, HP, ODF2, SNORA26, AL672277.1, ETHE1, TRMT61A, TSC22D1, GCC2-AS1, GTF3C4, RERE, ENSG00000276141, ENSG00000249673, TRGV8, VSTM5, CMTR2, SKA2, NFKBIL1, LINC01816,
RAC2, UCKL1, GPX2, CDK7, IPO9, EMX1, MEX3C, DNAJB13, BAG1, AARS2, ENSG00000064489, ETS2, CDK18, ETV5, LRIG2-DT, STYX, PI4KA, ENSG00000235645, TACC2, UTS2B, ANXA6, ISG20, BX284668.6, ENSG00000267265, ENSG00000258325,
SOX13, VSTM4, TTL, RBM12B, GLIPR1, LINC00523, PRSS8, MTIF2, ALKBH7, FTO, AC005828.3, SAPCD2, NTNG2, LINC00839, ENSG00000251424, CDC25A, FAF1, STIL, MZT2B, ACAP1, TSGA10, SAMD4A, CHPF2, SERINC5, CHURC1-FNTB,
PRKCD, LINC01011, MAN2B1, MIR4512, ATF6-DT, ENSG00000281566, EML1, LOC124903387, ARPIN, HSD17B4, ALG1, FHIP2A, MECOM, MNAT1, SNORD42B, PPM1N, LCN12, SULT6B1, ENSG00000259687, EIF2AK3, MAP3K4-AS1, PTK2, CYGB, CHMP4B, LIN7A,
AL162258.2, ARL14EP, NR0B2, SUCLA2, AAAS, IMPDH1, BCAM, ENSG00000188365, GPR183, C11orf91, HSD17B8, LOC124904631, ENSG00000159216, LOC730098, SAP130, NF2, MCEE, SLC39A11, SNU13, LINC01134, PIP4K2B, PYM1, CCDC24, API5, MED6,
COA6-AS1, FKBPL, TNRC6C-AS1, DPH3, NANOS3, GDI2, EFHD1, HNF4G, EML3, CYP2E1, NELFE, NME7, PIK3R4, VPS37C, S100Z, TAFA5, YLPM1, PEX5, ENSG00000262583, TRIM2, ENSG00000265008, NAA40, TMX1, SARS1, NICN1,
MORN1, SLC5A9, KCNJ4, BOD1L1, GTF2F2, LINC01376, SLC27A4, CIPC, DCHS2, ARHGAP24, SLC12A8, CNKSR3, RBFA, LINC00656, B3GNT5, MIR4309, BTBD7, CNDP2, CMIP, MSANTD3, RNF183, ZNF480, KIAA1958, NDUFA3, ENSG00000232098,
RTN4IP1, ENSG00000233246, LOC105371083, RFXANK, ENSG00000233396, RNU5B-1, CHIC2, ORMDL2, RBM26, IL1RN, CPB2, WBP4, FOXRED2, ABCB6, SEPTIN7, ENSG00000276116, MIR93, ZNF484, SMUG1, SKP1, ENSG00000245281, LACC1, F7, RAPH1, LINC03040,
ENSG00000245694, INTS12, POMK, EFNA1, SPRY1, DTX3, ZNF587, MYCL, CREM, ENSG00000257808, ALG1L10P, TBL3, GDA, NFIB, HIBCH, UQCC2, RNF8, ENTPD3-AS1, AHI1-DT, USP46, CSNK1E, CIMIP2B, JARID2-AS1, DHX40, MAPK14,
ZNF775, ANKRD55-AS1, C4orf33, RC3H2, OTUD7B, BTG3-AS1, PPWD1, WDR7, RABGAP1, VAV2, LCORL, RPL23AP5, SMARCB1, AL392172.1, OIP5, ZNF438, INKA1, AL139124.1, TIGD3, CREB5, TAF9, PHLPP2, CLP1, TRNT1, RPL41,
Vault-3, AC008763.1, JPT2, C15orf61, TSKU, KLHL2, THAP8, SH2D3C, DHRS4L2, WDR47, ENSG00000237137, ENSG00000271200, NXPE3, ENSG00000233806, HLA-E, MCUR1, HDAC7, SRD5A1, FOXN2, TFAP2E, AC011450.1, MT-ND1, TMEM11, TOGARAM1, CDS1,
TAPT1, B4GALNT1, AC073842.1, TRIM16L, ENSG00000236269, ZSCAN29, ZFAND4, ZNF260, ERICH1, RN7SL237P, IFT22, CTDSP2, RLIG1, RASSF5, ENSG00000226803, FBXO32, ALYREF, PIP4P1, SYNE2, ZNF43, P2RX4, MIR320A, TLCD2, ENSG00000229970, ABCB9,
EIF4G1, TGFBR2, RNA5SP463, IGFBP6, FLT3LG, HYKK, PRRC1, NMRAL1, RILPL1, AC053503.5, RNF39, ZNF821, DDC, TMEM86A, PSMD5, FSCN1, WASF1, KDSR-DT, PGPEP1L, WDR27, TMEM68, AC020891.2, PATL1-DT, PRR3, GHDC,
LIFR, FMN1, HPF1, MINDY2, MIR4530, ID4, MAGEA1, ZNG1B, ABCA15P, SNRNP200, ABCA11P, ENSG00000272525, FRMD3, ST7-OT4, PRPS1, LIMD1, EIF4H, ENSG00000224616, ZNF486, TERF1, ZEB1, FOXA1, RUNDC1, DEPDC5, DHX36,
AC009403.2, TMCC1, PSMD2, ZSCAN16, KLF15, PIMREG, GID8, AC096992.2, POLR2J3-UPK3BL2, CARF, EMC9, ENSG00000233058, ENSG00000250159, UBXN7, LOC124906194, FGD5P1, P2RY6, RNU7-27P, DHX37, CRACR2A, TCF7, MIR6747, AC010327.5, CDH24, ENSG00000141979,
RIN3, YBEY, THADA, RUFY3, FBLN1, AP006621.1, MRPL18, NEU3, SOCS3, EDEM1, ENSG00000259270, LINC01022, ENSG00000271380, SMG5, NOM1, IL12A, ENSG00000266673, NPRL3, ZBTB17, TRAM2-AS1, SRSF10, GTF2IRD1, KIFAP3, GUCY1B2, CCDC169-SOHLH2,
FOXA3, TPRN, LOC101929130, TLR6, CERS1, IDUA, PTPRG, ENSG00000213999, COPZ2, ENSG00000260992, EFNB1, CDC5L, DPYSL2, RBM41, LIN9, ITGAV, ZBED4, CAPN3, ANKRD1, C5, TRMT1, BOLA3-DT, PUS7, PAXIP1, C11orf21,
LOC100129344, AC087280.2, MYBBP1A, TMT1A, TRAPPC4, PDE4D-AS1, SNORD27, HOXC9, AL157831.2, ZFYVE16, RPP30, FKBP10, CLDN1, MAST2, AL138895.1, LINC02614, ZNF143-AS1, ZNF852, NR2F1, DNPEP, TWF2, CPLANE2, ENSG00000271220, ANKRD42-DT, NUP54,
PAK1IP1, PRPF31, RIC8B, SDF2L1, LINC00491, APOA2, CRBN, PKP4, NHLRC4, PDIA3, DGAT2, WASL-DT, DUS1L, CHD8, HAS3, CCDC47, NMU, DTWD1, KIF2C, MTLN, GMPPB, LINC01979, ENSG00000257155, ALDH3B1, NRSN2-AS1,
ENSG00000233902, WDR74, CRK, UBOX5, SEMA3F, SPDL1, ENSG00000260735, DNAJC7, PPFIA2-AS1, AC104564.2, PANK2, PAAF1, SFN, SEMA6C, ZNF813, MTRFR, SNX22, ENSG00000274322, TRIM33, HIVEP2, TXLNA, SCO1, SEC1P, LPCAT2, CD22,
FOXA2, LARP1B, TMEM268, ENSG00000259171, MRPL48, AP4E1, DNAAF5, NADK2, STX3, GEMIN8, TMEM221, TYW5, ARRDC1, CRAT, PTPRJ, AC002310.2, TOB1-AS1, DNAJC14, ENSG00000004866, ARHGEF37, TRIM14, ELAVL1, AC026202.3, MITF, ENSG00000196741,
ZNF417, RNU6-728P, KPNB1, DHX58, MIR3621, LCA5L, AMN1, PRRC2A, TLE4, AP002433.1, ENSG00000278962, NOPCHAP1, TKT, CDK1, MCOLN1, AMPD3, PPP1R26-AS1, HDDC2, RALGPS1, DNAAF3, EIF5A2, ADCK5, ENSG00000272086, NCEH1, ENSG00000264920,
FBXL17, AC004839.2, ACTN4, LINC02210-CRHR1, UQCC4, CFAP53, GSR, TRAFD1, AC006076.1, UFD1, GOLT1A, DCTN2, UQCRB, FSBP, BCL7A, VPS26A, FOXP4-AS1, NGFR, BBX, PCYT2, PIP4K2C, CFAP251, RAD51C, CAPN15, AL136131.3,
ENSG00000200084, SNAPC3, AL136309.4, SERPINF2, JAG2, TMEM51-AS1, C1orf74, ADCY6-DT, AC005332.1, SIKE1, PLCB2, MYO18A, PBX4, CASP8AP2, METRN, MTG1, WDR43, VAMP4, SNORD46, FXR2, TRPV4, TBXA2R, FBXL3, ZNF169, NPC1L1,
USP33, AP001178.1, SNORD12B, WASF3, HMMR, FGF14-IT1, AC022098.4, UQCR11, SIRT7, SMC4, CEP78, ATG5, AC100793.2, RAB20, CBX5, ENSG00000253633, AC073046.1, FBXL4, AC004825.2, PM20D2, ALDH8A1, ENSG00000280186, CERS4, RRS1-DT, PDE8A,
KGD4, PTGS1, MVB12B, PHKG2, IST1, DNAJC3, PASK, STXBP1, YWHAE, LRRC14, MTPAP, ENSG00000267905, LOC105371824, ENSG00000255254, ENSG00000260404, ZNF627, MEMO1P4, ARL8B, KLF5, TAF7, CADPS2, FZD3, RNVU1-34, SEPTIN5, USP45,
ADGRL1, IPO11, AC005696.1, CNOT1, C16orf95, AC004233.3, RTN4R, ZNF280D, SWT1, NFATC4, ZNF575, MAN2C1, ULBP1, SULT2B1, AC114401.1, CYSRT1, FOXM1, FANCL, KDM1B, TCHP, USH1C, VPS52, ENSG00000283138, TTC19, GOLGA7,
BAP1, SNORD18A, IL18, PCM1, ENSG00000267383, SBDS, BBS2, DNTTIP1, SERP1, MYC, CBR4, NEMP2-DT, SAP30BP, SLC25A37, TMPO, TRAP1, MECR, CDR2-DT, ENSG00000267532, ZNF273, TMEM135, MAPK1IP1L, ARRB2, RN7SL648P, CREG1,
GPS1, ENSG00000279988, ASXL2, CUX1, ZNF541, AC128709.3, HLA-DMA, BORA, KIAA1191, SUSD2, KCTD16, ZNF792, ENSG00000272980, MIR1289-1, AC093484.2, TUBGCP3, ZDHHC14, AC091212.1, H1-10, LINC00467, C6orf136, ZNF30, MAP4K3, AGK, LOC124902769,
TTC39B, PPIG, FBN3, NTMT1, MIR4710, DLC1, ELP1, HES4, SAAL1, DERL2, ABL1, CDC20B, ENSG00000261326, AL390294.1, MPIG6B, AC005280.1, LCMT1, GOSR1, AC068724.1, TIMM29, PTER, ENSG00000266933, PPP1R12C, MACIR, CRYBB2P1,
FBXL12, LINC01639, AC005845.1, AC096920.1, TMUB2, HMGB2, MIR7973-1, RUSC1-AS1, SELENOP, PDE4C, RNU5A-1, MT-CYB, ENSG00000259699, AC009803.2, FRA10AC1, TTLL11, ENSG00000228432, ENSG00000259066, PRC1, BCL6, ACO1, PCNP, THBS3, PIK3AP1, ENSG00000264630,
PSMB6, SRP72, PVT1, VPS29, CIMAP1C, TRMT5, NPM3, AP3S1, OSGEP, MT-TM, ENSG00000237194, TBC1D22B, ENSG00000236021, FAM204A, SMIM26, MAGI2-AS3, MAP3K11, GLYR1, RCC1L, CCDC183, TM9SF1, CPEB2, TTTY14, NUF2, RTN3,
HINT2, AC090360.1, DSG2, MAGEF1, SMAP2, ZBTB26, HDAC10, AREG, DHX30, SMC1B, SLIRP, PRAME-AS, AC090970.2, CIZ1, CD101-AS1, SLC25A4, PRIM2, PRKCI, SNORD88C, LINC00520, ENSG00000237753, WRAP73, HSD17B14, CYB5D1, SLC49A4,
DRAM1, SLF1, PRORSD1P, ZNF808, SELENOF, EME1, GTF2A1, LINC01844, ENSG00000231802, ENSG00000233529, ENSG00000256377, AC078846.1, CDKN3, BAK1, PLEKHA4, OGA, ENSG00000234832, BCL7B, ENSG00000223635, UROS, CAPNS1, OGFR-AS1, LINC02008, AL360268.2, UXT,
GART, ACTN2, QTGAL, SMC2, CPSF3, STON2, ENSG00000272647, PLOD1, SF3B5, AC009407.1, PLCD1, ENSG00000258748, FOXD3, ENSG00000273537, UQCRC1, HINT1, CCDC154, LPGAT1, YY1, PHYH, COX14, MFSD12, ACOT2, CAPZA1, LPIN3,
TIMM23, MLST8, ENSG00000260395, MAP3K5, ENSG00000252139, CTU1, CACNA1H, CLK2, RND2, FNDC11, RPL13, CAVIN2, MAB21L4, SPAG17, ENSG00000111850, ZNF737, NOP56, ENSG00000266950, EIF4ENIF1, UCP1, POU2F1, ENSG00000278667, SF1, MIR9-1HG, FERMT2,
WASHC2A, SEPTIN8, AP001107.3, CPN2, SNRPG, NRGN, STRAP, MAPKAPK5-AS1, ENSG00000229666, PIGX, WASH2P, DOK3, PLAU, PRKCSH, MAGOH, LINC01843, ID3, HDHD5, ZNF853, GHET1, PLIN5, NPW, FBRSL1, HAND2-AS1, IKBKE,
LRRC75B, AK7, OTUB1, PARD6A, EIF4EBP2, SCHLAP1, SPAG7, USP54, BCAS4, PATL2, MAP3K13, HPD, RNF166, ACAD11, POLR1B, EIF3A, APH1B, MED8, DCAF4L2, TTC5, SORT1, SMIM7, CYP27A1, SLC25A24, UBXN2B,
WDR12, TATDN2, ENSG00000164053, AC025287.2, ZNF728, AC011005.4, ASPHD2, C5orf47, PFDN5, GET4, MRPS6, ENSG00000255968, RNU6-431P, EDDM13, HEPACAM, ENSG00000233203, ENSG00000206417, POLR3E, RPS27L, ENSG00000255439, MOGAT3, FUT8, CSK, FRMD6, TERB1,
AC136624.1, CHST9, CD47, STAT2, APBB1, ENSG00000237206, NME4, USP39, MIA2-AS1, RNPEPL1, SERPINA6, MYCBP, STPG2, RALGAPA1, ZSCAN21, RASSF4, CDC42EP4, CHD2, PCYT1B, NT5DC1, CIMIP6, FALEC, ENSG00000273189, LINC01629, KIF23,
SYCE3, LDHA, NUP50, SEMA4A, BANF1, ARHGEF10, GNPTAB, RHOBTB3, RPL30, AIFM1, PHYHD1, ZBTB22, AFP, ENSG00000283352, TADA1, MAP1S, INO80D, EDN1, FAM86JP, WAC, SPIRE2, LINC03235, SNX18, FUBP1, SEC23A-AS1,
MIR4756, MOB3C, ERN2, MIR4258, UTP23, SRF, ORAI3, FGD4, SGCE, CCDC159, ARHGAP5, EXOSC7, ENSG00000224897, AHI1, ZBTB7A, NAXE, USP9X, ENSG00000261420, CLPX, GAR1, PC, ENSG00000232022, ARHGAP17, SOX2-OT, ZNF652-AS1,
RHOF, ABHD2, REDIC1, ENSG00000197099, PMS2P4, XK, IDH2, LTBR, ENSG00000249240, VKORC1, C10orf95-AS1, CEP97, S100A13, SLC6A11, IFIT3, PRKDC, HOXA2, LINC02288, ZNF138, LINC01635, ENSG00000283627, ZNF114, EEF1D, ENSG00000273734, INTS4,
PALB2, LRIG3, AC093752.2, TENT5A, KIFBP, ZNF669, IL17RC, LINC00957, SMPD2, AC009309.1, CETN2, ENSG00000250244, TRAF6, DYNC2H1, LINC01465, PTGES3L-AARSD1, LINC01806, SGSM3, EEF1AKMT1, MTX1, MFSD2A, ENSG00000231920, LNC-RHL1, MIR3189, RSRP1,
ISLR2, G6PD, AC091133.3, RFX5-AS1, PTPN23-DT, SLC13A5, C1orf56, ASPDH, AC139493.2, COPZ1, ARHGEF2-AS2, LINC00240, TMEM169, ENSG00000250362, MIR5093, DBIL5P, PRDX4, ENSG00000269026, TGDS, ENSG00000244619, CHFR, SLC12A6, DOCK4, AC012368.1, PTPDC1,
SNORA3A, YWHAH, PHF20, MAP3K7, STN1, ENSG00000221990, ENSG00000252839, DENND11, IL20RB, NBN, ATOSA, FRG1CP, ATF4, VPS8, ENSG00000278993, PPFIA4, CENPQ, ARHGAP31-AS1, LOC102724135, PRPS2, FBXO38, FAM90A1, PPM1A, ENSG00000276089, FUCA2,
RBKS, NDUFB6, GOLPH3L, SCP2, ZNF554, AC051619.8, HGSNAT, INTS7, H2AC14, FAM138D, MLLT1, NR2F6, IFFO1, MIA3, ZNF502, SAMSN1-AS1, LINC01143, ATP5MC1, SLC27A5, NQO1-AS1, INPP5A, GMIP, OR51B5, TMEM63B, DRAM2,
PRCC, MED23, RPS15AP11, ZSCAN31, SIRT6, ERLIN2, ZNF564, FBXO41, RNASEK-C17orf49, DYRK4, TBC1D16, MIR4505, MAN1C1, SPPL2B, RSPH1-DT, HAP1, ITGA2, AL353708.1, AC106028.4, WNT5B, CLDN3, SNORA80B, YY1AP1, COPS4, UBXN1,
OARD1, DAZAP2, POLR2I, ENSG00000253882, SLC48A1, KRT8P12, LRRC20, ZNF638, PIGBOS1, ENSG00000249679, AC010333.3, CAP2, HDAC1, EBLN3P, DPH6-DT, ZNF876P, NEDD4L, PRKACA, PNPLA3, GRB14, SRSF2, ANKRD18B, ZNF829, FLYWCH2, COX20,
ELF4, NOXA1, CYP21A1P, RN7SKP56, PRRC2B, MATCAP1, TMEM181, LDLRAD3, SLC22A3, PPP2R5C, AC128709.1, ALG5, UTP14A, JAML, LOC124900311, ENSG00000256500, CEP131, TWNK, RNU6-502P, RAB23, SLC39A6, SPACA6, BX546450.1, ISM1, ENSG00000277524,
SNORD32A, ENSG00000268643, ITFG2, ENSG00000225264, DIAPH3, PSMG3-AS1, SREBF2, NUTM2A-AS1, ZSWIM1, SGK2, MIRLET7I, SPOCD1, SEPHS1P6, AC104564.3, TSC2, PRH1-PRR4, CCAR1, REX1BD, ENSG00000272677, ASGR2, SNORD51, ZNF571, FYCO1, NKX3-2, AC027682.6,
UBA52, PAGE1, MED10, PUF60, PNMA1, RNF2, H4C12, CLGN, PPP3CC, HSD17B2, CREBL2, XRN1, KCTD21-AS1, RAB35-AS1, SMG8, TNFRSF10A-DT, DYNC1I2, DIP2C, IL1A, AC005562.1, THAP3, TPGS2, ENSG00000276302, GRM7, C3AR1,
MALT1-AS1, AC067750.1, TMC7, HMGN3-AS1, PDLIM2, MTREX, MFGE8, GOLT1B, ZNF593OS, SYNC, TBXAS1, BCL2L2, B3GALT4, LEMD2, NOL12, ENSG00000228065, LOC101928525, PCBP3, USP3-AS1, DNAJC2, MRPL20-AS1, RBBP5, BX323046.1, ENSG00000254732, MYO7A,
ACAT2, BAG4, AL365436.2, ENSG00000236017, MHENCR, ENSG00000272853, CRLF1, ZNF444, ENSG00000256646, SLIRP-OT1, ZNF747-DT, ZNF74, ZNF583, MSRB1, ENSG00000279852, MOK, CHEK1, PACS2, HNMT, TRA2B, CEP170B, NAA15, MAPK7, RNF40, MARS2,
ARHGAP33, MED26, TBPL1, BCL2L1, HSCB, POLL, AP2S1, PRKD3, PTCH1, EFCAB9, PEBP4, ZNF592, ENSG00000267778, IWS1, ENSG00000258592, DENND6A, LAPTM4A, C17orf67, ENSG00000231584, NPHP3-AS1, TUBG1, TLR5, CEACAM16-AS1, ENSG00000280416, PSMC6,
PARD3, OTUD1, ENSG00000229273, RNA5S17, IPO9-AS1, KIF1B, CAMSAP2, FAM138E, CABLES1, POTEF, UBE2N, ENSG00000237166, SKAP2, UXT-AS1, ELOC, NHLH1, NUP153, LINC00853, MIR4645, PPP4R2, LRG1, MLLT6, TUT7, ENSG00000228816, ENSG00000272081
